Term: osteoarthritis
Species: Homo sapiens
Database: DISEASES (Jensen lab), experiments channel; confidence from 1 to 5
Description: An arthritis that has material basis in worn out cartilage located in joint.
Identifier: DOID:8398
Synonyms: degenerative arthritides; Degenerative Arthritis; degenerative joint disease; DIPOA; GOA1; hypertrophic arthritis
Parent terms: is a rheumatic disease; is a arthritis; is a Diseases of the Aged

Genes annotated directly: confidence 2, TIGA (89):
- AAGAB (alpha and gamma adaptin binding protein)
- ADD2 (adducin 2)
- ALDH1A2 (aldehyde dehydrogenase 1 family member A2)
- AMBP (alpha-1-microglobulin/bikunin precursor)
- ARHGDIB (Rho GDP dissociation inhibitor beta)
- ART4 (ADP-ribosyltransferase 4 (inactive) (Dombrock blood group))
- ASTN2 (astrotactin 2)
- BRSK1 (BR serine/threonine kinase 1)
- C12orf60 (chromosome 12 open reading frame 60)
- C19orf85 (chromosome 19 open reading frame 85)
- C20orf173 (chromosome 20 open reading frame 173)
- CDK2AP1 (cyclin dependent kinase 2 associated protein 1)
- CEP250 (centrosomal protein 250)
- CHADL (chondroadherin like)
- COL11A1 (collagen type XI alpha 1 chain)
- COL27A1 (collagen type XXVII alpha 1 chain)
- COX6B2 (cytochrome c oxidase subunit 6B2)
- EP300 (EP300 lysine acetyltransferase)
- ERP27 (endoplasmic reticulum protein 27)
- FILIP1 (filamin A interacting protein 1)
- GARIN5B (golgi associated RAB2 interactor family member 5B)
- GDF5 (growth differentiation factor 5)
- GLT8D1 (glycosyltransferase 8 domain containing 1)
- GNL3 (G protein nucleolar 3)
- H1-1 (H1.1 linker histone, cluster member)
- H1-2 (H1.2 linker histone, cluster member)
- H1-4 (H1.4 linker histone, cluster member)
- H1-6 (H1.6 linker histone, cluster member)
- H2AC4 (H2A clustered histone 4)
- H2AC6 (H2A clustered histone 6)
- H2BC3 (H2B clustered histone 3)
- H2BC4 (H2B clustered histone 4)
- H2BC5 (H2B clustered histone 5)
- H2BC6 (H2B clustered histone 6)
- H3C1 (H3 clustered histone 1)
- H4C1 (H4 clustered histone 1)
- H4C2 (H4 clustered histone 2)
- H4C3 (H4 clustered histone 3)
- H4C4 (H4 clustered histone 4)
- HFE (homeostatic iron regulator)
- HSPBP1 (HSPA (Hsp70) binding protein 1)
- IL11 (interleukin 11)
- ISOC2 (isochorismatase domain containing 2)
- ITIH1 (inter-alpha-trypsin inhibitor heavy chain 1)
- ITIH3 (inter-alpha-trypsin inhibitor heavy chain 3)
- ITIH4 (inter-alpha-trypsin inhibitor heavy chain 4)
- JMJD4 (jumonji domain containing 4)
- KIF12 (kinesin family member 12)
- KMT5A (lysine methyltransferase 5A)
- KMT5C (lysine methyltransferase 5C)
- L3MBTL2 (L3MBTL histone methyl-lysine binding protein 2)
- LMX1B (LIM homeobox transcription factor 1 beta)
- LTBP1 (latent transforming growth factor beta binding protein 1)
- MGP (matrix Gla protein)
- MTRFR (mitochondrial translation release factor in rescue)
- MUSTN1 (musculoskeletal, embryonic nuclear protein 1)
- NEK4 (NIMA related kinase 4)
- OLFM3 (olfactomedin 3)
- PAPPA (pappalysin 1)
- PBRM1 (polybromo 1)
- PDE6H (phosphodiesterase 6H)
- POLR2M (RNA polymerase II subunit M)
- RANGAP1 (Ran GTPase activating protein 1)
- RILPL2 (Rab interacting lysosomal protein like 2)
- RPL28 (ribosomal protein L28)
- RUNX2 (RUNX family transcription factor 2)
- SBNO1 (strawberry notch homolog 1)
- SHISA7 (shisa family member 7)
- SMAD3 (SMAD family member 3)
- SMCO3 (single-pass membrane protein with coiled-coil domains 3)
- SNAP47 (synaptosome associated protein 47)
- SPCS1 (signal peptidase complex subunit 1)
- STIMATE (STIM activating enhancer)
- SUPT3H (SPT3 homolog, SAGA and STAGA complex component)
- TGFA (transforming growth factor alpha)
- TMEM150B (transmembrane protein 150B)
- TMEM190 (transmembrane protein 190)
- TMEM238 (transmembrane protein 238)
- TNC (tenascin C)
- TNFSF8 (TNF superfamily member 8)
- TRIM32 (tripartite motif containing 32)
- TRIM38 (tripartite motif containing 38)
- UBE2S (ubiquitin conjugating enzyme E2 S)
- UQCC1 (ubiquinol-cytochrome c reductase complex assembly factor 1)
- WBP11 (WW domain binding protein 11)
- WWP2 (WW domain containing E3 ubiquitin protein ligase 2)
- ZBTB43 (zinc finger and BTB domain containing 43)
- ZNF618 (zinc finger protein 618)
- ZNF678 (zinc finger protein 678)

Genes annotated directly: confidence 1, TIGA (132):
- ABCA5 (ATP binding cassette subfamily A member 5)
- ADAMTSL4 (ADAMTS like 4)
- AHCYL2 (adenosylhomocysteinase like 2)
- AP3B1 (adaptor related protein complex 3 subunit beta 1)
- ARHGAP1 (Rho GTPase activating protein 1)
- ATG13 (autophagy related 13)
- AXL (AXL receptor tyrosine kinase)
- B3GNT4 (UDP-GlcNAc:betaGal beta-1,3-N-acetylglucosaminyltransferase 4)
- B3GNT8 (UDP-GlcNAc:betaGal beta-1,3-N-acetylglucosaminyltransferase 8)
- B9D2 (B9 domain containing 2)
- BCKDHA (branched chain keto acid dehydrogenase E1 subunit alpha)
- BCL7A (BAF chromatin remodeling complex subunit BCL7A)
- BMP5 (bone morphogenetic protein 5)
- BTNL2 (butyrophilin like 2)
- CAVIN2 (caveolae associated protein 2)
- CCDC33 (coiled-coil domain containing 33)
- CCDC91 (coiled-coil domain containing 91)
- CCDC97 (coiled-coil domain containing 97)
- CDC5L (cell division cycle 5 like)
- CKAP5 (cytoskeleton associated protein 5)
- CLDN23 (claudin 23)
- CLEC18A (C-type lectin domain family 18 member A)
- COL11A2 (collagen type XI alpha 2 chain)
- COLGALT2 (collagen beta(1-O)galactosyltransferase 2)
- CRADD (CARD and death domain containing adaptor protein)
- CYP11A1 (cytochrome P450 family 11 subfamily A member 1)
- CYRIB (CYFIP related Rac1 interactor B)
- DIABLO (diablo IAP-binding mitochondrial protein)
- DYNC1I1 (dynein cytoplasmic 1 intermediate chain 1)
- ECM1 (extracellular matrix protein 1)
- EHBP1L1 (EH domain binding protein 1 like 1)
- EPPK1 (epiplakin 1)
- ERG (ETS transcription factor ERG)
- EXOSC5 (exosome component 5)
- F2 (coagulation factor II, thrombin)
- FAM53A (family with sequence similarity 53 member A)
- FAM89B (family with sequence similarity 89 member B)
- FGF18 (fibroblast growth factor 18)
- FGFR3 (fibroblast growth factor receptor 3)
- FTO (FTO alpha-ketoglutarate dependent dioxygenase)
- GABPB1 (GA binding protein transcription factor subunit beta 1)
- GLIS3 (GLIS family zinc finger 3)
- GRINA (glutamate ionotropic receptor NMDA type subunit associated protein 1)
- GSDMC (gasdermin C)
- H2AC7 (H2A clustered histone 7)
- H2AC8 (H2A clustered histone 8)
- H2BC7 (H2B clustered histone 7)
- H2BC8 (H2B clustered histone 8)
- H3C4 (H3 clustered histone 4)
- H4C5 (H4 clustered histone 5)
- HDAC9 (histone deacetylase 9)
- HIC1 (HIC ZBTB transcriptional repressor 1)
- HLA-DOA (major histocompatibility complex, class II, DO alpha)
- HLA-DPA1 (major histocompatibility complex, class II, DP alpha 1)
- HLA-DPB1 (major histocompatibility complex, class II, DP beta 1)
- HLA-DRA (major histocompatibility complex, class II, DR alpha)
- HMGCLL1 (3-hydroxy-3-methylglutaryl-CoA lyase like 1)
- HNRNPUL1 (heterogeneous nuclear ribonucleoprotein U like 1)
- IBSP (integrin binding sialoprotein)
- IL31 (interleukin 31)
- KANSL1 (KAT8 regulatory NSL complex subunit 1)
- KCNK7 (potassium two pore domain channel subfamily K member 7)
- KLHL42 (kelch like family member 42)
- LETM1 (leucine zipper and EF-hand containing transmembrane protein 1)
- LRIG3 (leucine rich repeats and immunoglobulin like domains 3)
- LRRC43 (leucine rich repeat containing 43)
- LTBP3 (latent transforming growth factor beta binding protein 3)
- LYPLAL1 (lysophospholipase like 1)
- MANSC4 (MANSC domain containing 4)
- MAP2K6 (mitogen-activated protein kinase kinase 6)
- MAP3K11 (mitogen-activated protein kinase kinase kinase 11)
- MAPT (microtubule associated protein tau)
- MCL1 (MCL1 apoptosis regulator, BCL2 family member)
- MEPE (matrix extracellular phosphoglycoprotein)
- MLXIP (MLX interacting protein)
- MPHOSPH9 (M-phase phosphoprotein 9)
- NABP1 (nucleic acid binding protein 1)
- NACA2 (nascent polypeptide associated complex subunit alpha 2)
- NCOR2 (nuclear receptor corepressor 2)
- NF1 (neurofibromin 1)
- NFAT5 (nuclear factor of activated T cells 5)
- NOB1 (NIN1 (RPN12) binding protein 1 homolog)
- NPM1 (nucleophosmin 1)
- NQO1 (NAD(P)H quinone dehydrogenase 1)
- OMG (oligodendrocyte myelin glycoprotein)
- OPLAH (5-oxoprolinase, ATP-hydrolysing)
- PARP10 (poly(ADP-ribose) polymerase family member 10)
- PCNX3 (pecanex 3)
- PLEC (plectin)
- PPP1R3B (protein phosphatase 1 regulatory subunit 3B)
- PRPF3 (pre-mRNA processing factor 3)
- PRSS38 (serine protease 38)
- PTHLH (parathyroid hormone like hormone)
- RBM4 (RNA binding motif protein 4)
- RBM4B (RNA binding motif protein 4B)
- RELA (RELA proto-oncogene, NF-kB subunit)
- RFLNA (refilin A)
- RGL1 (ral guanine nucleotide dissociation stimulator like 1)
- RNF32 (ring finger protein 32)
- RPGRIP1L (RPGRIP1 like)
- RPRD2 (regulation of nuclear pre-mRNA domain containing 2)
- SCYL1 (SCY1 like pseudokinase 1)
- SEMA7A (semaphorin 7A (JohnMiltonHagen blood group))
- SENP6 (SUMO specific peptidase 6)
- SIPA1 (signal-induced proliferation-associated 1)
- SLBP (stem-loop histone mRNA binding protein)
- SLC25A13 (solute carrier family 25 member 13)
- SLC35B3 (solute carrier family 35 member B3)
- SMG6 (SMG6 nonsense mediated mRNA decay factor)
- SMIM23 (small integral membrane protein 23)
- SMO (smoothened, frizzled class receptor)
- SPATC1 (spermatogenesis and centriole associated 1)
- SPP1 (secreted phosphoprotein 1)
- SPTBN2 (spectrin beta, non-erythrocytic 2)
- STH (saitohin)
- STRA6 (signaling receptor and transporter of retinol STRA6)
- TACC3 (transforming acidic coiled-coil containing protein 3)
- TARS2 (threonyl-tRNA synthetase 2, mitochondrial)
- TBCA (tubulin folding cofactor A)
- TBX4 (T-box transcription factor 4)
- TGFB1 (transforming growth factor beta 1)
- TMEM129 (transmembrane protein 129, E3 ubiquitin ligase)
- TMEM91 (transmembrane protein 91)
- TOP6BL (TOP6B like initiator of meiotic double strand breaks)
- TSBP1 (testis expressed basic protein 1)
- TSEN15 (tRNA splicing endonuclease subunit 15)
- TSPAN33 (tetraspanin 33)
- USP50 (ubiquitin specific peptidase 50)
- USP8 (ubiquitin specific peptidase 8)
- ZNF408 (zinc finger protein 408)
- ZNF664 (zinc finger protein 664)
- ZNRD2 (zinc ribbon domain containing 2)
